# diphthine-ammonia ligase activity

Organism: Schizosaccharomyces pombe
Source: Gene Ontology annotations
Aspect: molecular function
Evidence codes: IBA biological aspect of ancestor; IEA electronic annotation

Catalysis of the reaction: ATP + diphthine + NH4 = ADP + diphthamide + H+ + phosphate.

Genes annotated directly (1):
- dph6 (endoribonuclease): enables, IEA; IBA

Identifier: GO:0017178
Parent terms: is a acid-ammonia (or amide) ligase activity
